# GOBP_DTMP_CATABOLIC_PROCESS

Organism: Homo sapiens
Source: MSigDB 2026.2.Hs, GO biological process

dTMP catabolic process

Members (6):
NT5C3A, NT5C, NT5M, UPP2, UPP1, TYMP

Exact source: GO:0046074
